# positive regulation of MAPK cascade

Organism: Homo sapiens
Source: Gene Ontology annotations
Aspect: biological process
Evidence codes: IBA biological aspect of ancestor; IDA direct assay; IEA electronic annotation; IGI genetic interaction; IMP mutant phenotype; ISS sequence or structural similarity; NAS non-traceable author statement; TAS traceable author statement

Any process that activates or increases the frequency, rate or extent of signal transduction mediated by the MAPK cascade.

Genes annotated directly (134):
- CD40 (CD40 molecule): involved in, IMP (part of CD40 signaling pathway) PMID:21410936
- MIR126 (microRNA 126): involved in, IMP (part of cellular response to vascular endothelial growth factor stimulus) PMID:18694566; ISS (occurs in spinal cord)
- ADRB2 (adrenoceptor beta 2): involved in, IDA PMID:15123695
- IL27RA (interleukin 27 receptor subunit alpha): involved in, NAS PMID:17114427
- FLT4 (fms related receptor tyrosine kinase 4): involved in, IMP PMID:19779139; IBA
- PLCG2 (phospholipase C gamma 2): involved in, ISS (occurs in macrophage; part of stimulatory C-type lectin receptor signaling pathway); IEA
- KIT (KIT proto-oncogene, receptor tyrosine kinase): involved in, IMP PMID:21640708; IEA
- KSR1 (kinase suppressor of ras 1): involved in, IDA PMID:29433126; ISS
- ADRA1B (adrenoceptor alpha 1B): involved in, IDA PMID:22120526
- IL11RA (interleukin 11 receptor subunit alpha): involved in, NAS PMID:33262481; NAS PMID:37985757
- VEGFA (vascular endothelial growth factor A): involved in, IDA (occurs in endothelial cell of umbilical vein) PMID:18440775; IDA (occurs in retinal pigment epithelial cell; part of vascular endothelial growth factor receptor signaling pathway) PMID:31915155
- CD81 (CD81 molecule): involved in, IDA PMID:14676841
- EGF (epidermal growth factor): involved in, IDA PMID:15611079; IDA PMID:18567582; IMP PMID:18722344; IDA (occurs in retinal pigment epithelial cell; part of epidermal growth factor receptor signaling pathway) PMID:31915155; 2 more
- LYN (LYN proto-oncogene, Src family tyrosine kinase): involved in, IDA PMID:10891478
- IL2RB (interleukin 2 receptor subunit beta): involved in, NAS PMID:23104097
- PECAM1 (platelet and endothelial cell adhesion molecule 1): involved in, IMP (part of cellular response to mechanical stimulus; occurs in endothelial cell of umbilical vein) PMID:15985432
- ADAM8 (ADAM metallopeptidase domain 8): involved in, ISS (part of positive regulation of innate immune response)
- KRAS (KRas proto-oncogene, GTPase): involved in, NAS PMID:33608534
- FGFR2 (fibroblast growth factor receptor 2): involved in, IMP PMID:15629145; IBA; IEA
- ROBO1 (roundabout guidance receptor 1): involved in, IMP (occurs in blood vessel endothelial cell) PMID:21385766
- ADRA1A (adrenoceptor alpha 1A): involved in, IDA PMID:22120526
- PPIA (peptidylprolyl isomerase A): involved in, IDA PMID:15130913
- IL15RA (interleukin 15 receptor subunit alpha): involved in, NAS PMID:23104097
- FGFR1 (fibroblast growth factor receptor 1): involved in, IGI with RNAcentral:URS000058BB84_9606, FGF2 PMID:26451614; IMP PMID:8622701; IBA; IEA
- CARTPT (CART prepropeptide): acts upstream of, ISS | involved in, IEA
- KDR (kinase insert domain receptor): involved in, IDA PMID:11387210
- IAPP (islet amyloid polypeptide): involved in, NAS PMID:22500019
- F2R (coagulation factor II thrombin receptor): involved in, IDA PMID:17848177
- EPGN (epithelial mitogen): acts upstream of, ISS (occurs in epithelial cell; part of positive regulation of epithelial cell proliferation; part of cell surface receptor signaling pathway) | involved in, IDA (part of epidermal growth factor receptor signaling pathway; part of positive regulation of cell population proliferation) PMID:15611079; IEA
- BMP2 (bone morphogenetic protein 2): involved in, IDA PMID:22540193
- EDN1 (endothelin 1): involved in, IDA PMID:10770212; IDA PMID:12847114
- INS (insulin): involved in, IDA PMID:11500939; IDA (part of insulin receptor signaling pathway) PMID:20455999; NAS PMID:37001136
- CHRNA7 (cholinergic receptor nicotinic alpha 7 subunit): involved in, IDA PMID:10771023
- GHR (growth hormone receptor): acts upstream of, ISS; ISS (part of growth hormone receptor signaling pathway) PMID:8063815
- ERBB2 (erb-b2 receptor tyrosine kinase 2): involved in, IBA; IEA
- EDN3 (endothelin 3): involved in, IDA PMID:10770212
- SOD1 (superoxide dismutase 1): acts upstream of or within, ISS
- NOD2 (nucleotide binding oligomerization domain containing 2): involved in, ISS (part of positive regulation of innate immune response)
- AVPR1B (arginine vasopressin receptor 1B): involved in, IDA PMID:9322919
- MOS (MOS proto-oncogene, serine/threonine kinase): involved in, ISS (happens during female meiotic nuclear division); ISS (happens during female meiotic nuclear division; has input UniProtKB:Q63844; has input UniProtKB:P63085); IBA; IEA
- IL6 (interleukin 6): acts upstream of or within, IDA PMID:7508917 | involved in, IDA PMID:12419823
- SLCO3A1 (solute carrier organic anion transporter family member 3A1): involved in, IMP (occurs in kidney epithelial cell) PMID:24945726
- DRD4 (dopamine receptor D4): involved in, IDA (part of adenylate cyclase-inhibiting dopamine receptor signaling pathway) PMID:9843378
- TGFA (transforming growth factor alpha): acts upstream of, IDA (occurs in epithelial cell; part of positive regulation of epithelial cell proliferation; part of cell surface receptor signaling pathway) PMID:11278323
- APP (amyloid beta precursor protein): involved in, TAS (occurs in cerebral cortex neuron; occurs in hippocampal neuron) PMID:11404397; IGI with ComplexPortal:CPX-1134 (occurs in hippocampal formation; part of positive regulation of neuron differentiation) PMID:15190117; NAS PMID:22500019
- IL1R1 (interleukin 1 receptor type 1): involved in, IDA PMID:10748004; NAS PMID:33482337
- GSDME (gasdermin E): involved in, IMP PMID:26236191
- GPR37 (G protein-coupled receptor 37): involved in, IDA PMID:23690594; IBA; IEA
- IL2RG (interleukin 2 receptor subunit gamma): involved in, NAS PMID:23104097
- TLR9 (toll like receptor 9): involved in, IDA PMID:23857366
- IL15 (interleukin 15): involved in, NAS PMID:23104097
- GRM4 (glutamate metabotropic receptor 4): involved in, IDA PMID:15102938
- EIF2AK2 (eukaryotic translation initiation factor 2 alpha kinase 2): involved in, IMP PMID:15229216
- ERP29 (endoplasmic reticulum protein 29): involved in, IDA (has input PR:000003106) PMID:22064321
- DAB2IP (DAB2 interacting protein): involved in, IDA PMID:19903888
- ADRA2A (adrenoceptor alpha 2A): involved in, IDA (part of adrenergic receptor signaling pathway) PMID:10948191; IDA (part of adrenergic receptor signaling pathway) PMID:19477270
- SOX2 (SRY-box transcription factor 2): involved in, IDA PMID:18187129
- GH1 (growth hormone 1): acts upstream of, TAS (part of growth hormone receptor signaling pathway) PMID:8063815
- IL6R (interleukin 6 receptor): involved in, IDA PMID:12419823
- IL11 (interleukin 11): acts upstream of or within, IDA PMID:7508917 | involved in, NAS PMID:33262481; NAS PMID:37985757; IBA
- LILRA5 (leukocyte immunoglobulin like receptor A5): involved in, IMP (occurs in monocyte) PMID:19009525
- WWC1 (WW and C2 domain containing 1): involved in, IDA PMID:18190796
- RAF1 (Raf-1 proto-oncogene, serine/threonine kinase): involved in, IDA (has input MAP2K1) PMID:10644344; NAS PMID:33608534
- HMGB1 (high mobility group box 1): involved in, IDA PMID:12765338
- TRAF7 (TNF receptor associated factor 7): acts upstream of or within, IDA PMID:15001576 | involved in, IDA (has input MAP3K3) PMID:14743216; IBA
- RYK (receptor like tyrosine kinase): involved in, IDA PMID:10454588
- HRAS (HRas proto-oncogene, GTPase): involved in, IDA PMID:23027131; IDA PMID:9765203
- OSM (oncostatin M): acts upstream of or within, IDA PMID:7508917
- EGFR (epidermal growth factor receptor): involved in, IDA (occurs in brain microvascular endothelial cell; part of epidermal growth factor receptor signaling pathway) PMID:24854121; IBA
- IL27 (interleukin 27): involved in, NAS PMID:17114427
- TNFSF11 (TNF superfamily member 11): involved in, IDA (part of tumor necrosis factor-mediated signaling pathway) PMID:15304486
- MAP4K1 (mitogen-activated protein kinase kinase kinase kinase 1): involved in, IDA PMID:11053428
- LAT (linker for activation of T cells): involved in, IDA (part of T cell receptor signaling pathway) PMID:11368773; IDA (part of T cell activation) PMID:11368773
- JCAD (junctional cadherin 5 associated): involved in, IMP PMID:28705794
- CX3CL1 (C-X3-C motif chemokine ligand 1): involved in, IGI with UniProtKB:Q01986 (occurs in microglial cell) PMID:10415068
- LIF (LIF interleukin 6 family cytokine): acts upstream of or within, IDA PMID:7508917
- TEK (TEK receptor tyrosine kinase): involved in, IMP (part of cellular response to mechanical stimulus; occurs in endothelial cell of umbilical vein) PMID:15985432; IBA
- HGF (hepatocyte growth factor): involved in, IDA PMID:20655899
- ADAM9 (ADAM metallopeptidase domain 9): acts upstream of, IDA PMID:17704059
- INSR (insulin receptor): acts upstream of, IMP PMID:17001305 | involved in, IMP PMID:11500939; IDA (part of insulin receptor signaling pathway) PMID:20455999; NAS PMID:37001136; IBA
- TRIM5 (tripartite motif containing 5): involved in, IMP PMID:21512573
- NTF3 (neurotrophin 3): acts upstream of, IDA PMID:23027130
- ADRA2B (adrenoceptor alpha 2B): involved in, IDA (part of adrenergic receptor signaling pathway) PMID:17215105; IEA
- MEF2C (myocyte enhancer factor 2C): involved in, ISS (occurs in CA1 field of hippocampus; part of response to ischemia)
- IL6ST (interleukin 6 cytokine family signal transducer): involved in, NAS PMID:17114427; NAS PMID:33262481; NAS PMID:37985757
- FLT3 (fms related receptor tyrosine kinase 3): involved in, TAS PMID:19549778
- ADRA2C (adrenoceptor alpha 2C): involved in, IDA (part of adrenergic receptor signaling pathway) PMID:17215105
- BCAR3 (BCAR3 adaptor protein, NSP family member): involved in, IMP PMID:24216110; IBA
- LAMTOR1 (late endosomal/lysosomal adaptor, MAPK and MTOR activator 1): involved in, IEA; ISS; IBA
- LEP (leptin): involved in, IDA PMID:24340098; ISS; IEA
- INAVA (innate immunity activator): involved in, IMP PMID:28436939
- PLA2G1B (phospholipase A2 group IB): acts upstream of, ISS PMID:15528384
- TGFB1 (transforming growth factor beta 1): involved in, IDA (part of transforming growth factor beta receptor signaling pathway) PMID:26572508
- TAOK2 (TAO kinase 2): involved in, IDA PMID:10660600
- CRIPTO (cripto, EGF-CFC family member): involved in, IDA PMID:9013573
- CLEC7A (C-type lectin domain containing 7A): involved in, ISS (occurs in dendritic cell; has input JUN; part of response to yeast)
- ROCK1 (Rho associated coiled-coil containing protein kinase 1): involved in, IMP PMID:28679962
- PELI2 (pellino E3 ubiquitin protein ligase family member 2): acts upstream of or within, IDA PMID:12804775
- IQGAP1 (IQ motif containing GTPase activating protein 1): involved in, IMP PMID:18567582
- FGFR3 (fibroblast growth factor receptor 3): involved in, IMP PMID:11294897; IBA; IEA
- THBS1 (thrombospondin 1): acts upstream of, IMP PMID:17413041
- MADD (MAP kinase activating death domain): involved in, IMP PMID:9115275
- IGF1 (insulin like growth factor 1): involved in, IDA PMID:19654000
- WNT5A (Wnt family member 5A): involved in, IMP (part of non-canonical Wnt signaling pathway) PMID:20032469
- IL1A (interleukin 1 alpha): involved in, NAS PMID:33482337
- FGF10 (fibroblast growth factor 10): involved in, IDA PMID:12804770; IDA PMID:14975937; IBA
- WNT4 (Wnt family member 4): involved in, IDA (part of non-canonical Wnt signaling pathway) PMID:17720811
- ALOX12B (arachidonate 12-lipoxygenase, 12R type): involved in, IDA PMID:22441738
- FLT1 (fms related receptor tyrosine kinase 1): involved in, IDA PMID:9299537; IBA; IEA
- NTRK3 (neurotrophic receptor tyrosine kinase 3): acts upstream of, IDA PMID:23027130
- IGF2 (insulin like growth factor 2): involved in, IDA PMID:11500939; IBA
- EBI3 (Epstein-Barr virus induced 3): involved in, NAS PMID:17114427
- PDGFB (platelet derived growth factor subunit B): involved in, IMP PMID:11788434; IDA (part of platelet-derived growth factor receptor signaling pathway) PMID:9685360
- GDF15 (growth differentiation factor 15): involved in, IMP PMID:28846099; IDA PMID:28953886; IEA
- PDGFA (platelet derived growth factor subunit A): involved in, IMP PMID:11788434
- TNF (tumor necrosis factor): acts upstream of, IDA PMID:10748004; IDA (part of tumor necrosis factor-mediated signaling pathway) PMID:15310755 | involved in, IDA (part of tumor necrosis factor-mediated signaling pathway) PMID:12813029; IDA (occurs in endothelial cell of umbilical vein) PMID:18440775
- LRRK2 (leucine rich repeat kinase 2): involved in, IMP (part of cellular response to stress) PMID:21857923; IMP PMID:23628791
- FZD7 (frizzled class receptor 7): involved in, IMP (part of non-canonical Wnt signaling pathway) PMID:19773752
- THPO (thrombopoietin): involved in, IDA PMID:15337790
- IGFBP6 (insulin like growth factor binding protein 6): involved in, IDA PMID:24003225
- IL1B (interleukin 1 beta): acts upstream of, IDA PMID:10748004 | involved in, IDA PMID:10748004
- RET (ret proto-oncogene): involved in, IDA PMID:28846099; IMP PMID:28953886
- ZNF622 (zinc finger protein 622): involved in, IDA PMID:21771788
- GFRAL (GDNF family receptor alpha like): involved in, IDA PMID:28846099; IDA PMID:28953886; IEA
- GPR37L1 (G protein-coupled receptor 37 like 1): involved in, IDA PMID:23690594; IBA; IEA
- FCRL3 (Fc receptor like 3): involved in, IDA PMID:23857366
- IL34 (interleukin 34): acts upstream of or within, IDA (has input MAPK1; occurs in macrophage; has input MAPK3; occurs in macrophage) PMID:26754294
- IL1RAP (interleukin 1 receptor accessory protein): involved in, IDA PMID:10748004; NAS PMID:33482337
- FGF2 (fibroblast growth factor 2): involved in, IDA PMID:26451614; IDA (occurs in retinal pigment epithelial cell; part of fibroblast growth factor receptor signaling pathway) PMID:31915155; IBA
- LAPTM5 (lysosomal protein transmembrane 5): involved in, IEA; ISS PMID:8661146
- CAV2 (caveolin 2): involved in, IDA (part of insulin receptor signaling pathway) PMID:20455999
- GHRL (ghrelin and obestatin prepropeptide): involved in, IMP PMID:15350694
- SHC1 (SHC adaptor protein 1): involved in, IDA PMID:14676841
- ADRB3 (adrenoceptor beta 3): involved in, IDA PMID:15123695

Genes annotated directly: involved in, IEA (15):
AGER, PDGFRB, ADORA1, MAP3K7, JAK2, GRM5, MAP2K1, PDGFRA, MAP2K7, GRM1, FGFR4, CD74, NKD1, ITGA1, GADD45G

Genes annotated directly: involved in, IBA (21):
AKAP13, AVPI1, ERBB3, ERBB4, FGF1, FGF16, FGF17, FGF18, FGF19, FGF20, FGF21, FGF22, FGF23, FGF3, FGF4, FGF5, FGF6, FGF7, FGF8, FGF9, IGF1R

Genes annotated directly: involved in, ISS (7):
ROCK2, LPAR1, NTRK2, TBX1, PTPRC, DUSP19, PTPRJ

Genes annotated directly: involved in, ISS; IEA (6):
MYDGF, RIT2, GPER1, RASGRF1, DHX33, EPHA8

Shown not to apply (1):
PHB2

Complexes and other annotated entities (13):
- KRAS-RAF1, MAPK-cascade signal initiation complex: involved in, NAS PMID:33608534
- Interleukin 11-sIL11RA-IL-6ST receptor-ligand trans-signalling complex: involved in, NAS PMID:33262481
- Interleukin-1 beta ligand-membrane bound receptor type 1 complex: involved in, IDA PMID:10748004
- Interleukin-1 beta ligand-soluble receptor type 1 complex: involved in, IDA PMID:10748004
- Precursor interleukin-1 alpha-soluble receptor type 1 complex: involved in, NAS PMID:33482337
- Amyloid-beta protein 42 oligomeric complex: involved in, IGI with APP (occurs in hippocampal formation; part of positive regulation of neuron differentiation) PMID:15190117
- Precursor interleukin-1 alpha-membrane-bound receptor type 1 complex: involved in, NAS PMID:33482337
- Interleukin-1 alpha-membrane-bound receptor type 1 complex: involved in, NAS PMID:33482337
- Interleukin-27 receptor-ligand complex: involved in, NAS PMID:17114427
- Interleukin 11-mIL11RA-IL-6ST receptor-ligand complex: involved in, NAS PMID:37985757
- Interleukin-15 receptor-ligand complex: involved in, NAS PMID:23104097
- INS-INSR receptor-ligand complex: involved in, NAS PMID:37001136
- Interleukin-1 alpha-soluble receptor type 1 complex: involved in, NAS PMID:33482337

Further genes annotated to more specific terms (241):
ABCA7 ACKR3 ACTA2 ADCYAP1 ADORA2A AKAP12 ALKAL1 ALKAL2 ALOX15 ANGPT1 APELA APOE ARHGAP8 ARL6IP5 ARRB1 ARRB2 AXIN1 BIRC7 BIRC8 BMP4 BMPER BRAF C5AR1 CALCR CARD9
CASR CCDC88C CCL19 CCL21 CCL3 CCN2 CCR1 CCR7 CD27 CD36 CD44 CFLAR CHI3L1 CIB1 CRACR2A CRK CRKL CSF1R CXCL17 DDR2 DDT DENND2B DKK1 DNAJC27 DRD2
DSC2 DSTYK DUSP15 DUSP22 DVL2 DVL3 EDA2R EDAR ELANE EPHA4 EPO ERN1 ERN2 EZH2 F2RL1 FBXW7 FCGR2B FERMT2 FFAR4 FGA FGB FGG FPR2 FSHR FZD10
GADD45A GADD45B GAREM1 GAS6 GCG GCNT2 GDF6 GLIPR2 GNAI2 GPBAR1 GPNMB GPR183 GPR55 HAND2 HAVCR2 HIPK2 HTR2A HTR2B HTR2C ICAM1 IL13 IL13RA2 IL26 INHBA ITGB3
KLHDC10 LGALS9 LTBR MAP3K10 MAP3K11 MAP3K12 MAP3K4 MAP3K5 MAP4K2 MAPK3 MAPK8IP1 MAPK8IP2 MAPK8IP3 MAPKBP1 MARCO MBIP MC5R MFHAS1 MID1 MIF MINK1 MIR181A2 MIR181B1 MIR181D MIR21
MIR23A MIR24-1 MIR27A MIR27B MIR519D MIR92A1 MIRLET7B MST1R MT3 MTURN MYOC NAIP NAMPT NDRG4 NECAB2 NEK10 NELFE NGF NODAL NOTCH1 NOTCH2 NOX4 NPNT NPS NPSR1
NPY NPY5R NR2C2 NRG1 NRK NRP1 NRXN1 NTRK1 OPRK1 OPRM1 OR2AT4 P2RY1 P2RY6 PDCD10 PDE8A PDE8B PDGFC PDGFD PHB1 PHB2 PIK3CG PIK3R5 PIK3R6 PJA2 PLA2G2A
PLA2G5 PLCB1 PRKCA PRKCZ PRKD2 PRMT1 PRXL2C PTK2B PTPN1 PTPN11 PTPN22 PYCARD RAMP3 RAP1A RAPGEF2 RASGRP1 RASSF2 RELL1 RELL2 RIPK1 RNF13 S100A12 S100A7 SASH1 SCIMP
SDCBP SEMA3A SEMA4C SEMA7A SERPINF2 SH3RF1 SH3RF2 SH3RF3 SLAMF1 SLC30A10 SPHK1 SPI1 SPRY2 SRC STK25 STK39 TAOK1 TAOK3 TENM1 TGFB2 TIPE3 TIRAP TLR3 TLR6 TMEM219
TNFRSF11A TNFRSF19 TNIK TPD52L1 TRAF2 TRAF4 TRAF6 TREM2 TRPV4 UNC5CL VEGFB WNT16 WNT7A WNT7B XIAP ZC3H12A

Identifier: GO:0043410
Synonyms: positive regulation of MAP kinase cascade; positive regulation of MAP kinase kinase kinase cascade; positive regulation of MAPKKK cascade; positive regulation of mitogen activated protein kinase kinase kinase cascade; positive regulation of mitogen-activated protein kinase cascade; positive regulation of mitogen-activated protein kinase kinase kinase cascade
Parent terms: is a regulation of MAPK cascade; is a positive regulation of intracellular signal transduction
Regulates: positively regulates MAPK cascade
Child terms with annotated genes: positive regulation of stress-activated MAPK cascade (18); positive regulation of MAP kinase activity (28); positive regulation of JNK cascade (95); positive regulation of ERK1 and ERK2 cascade (189); positive regulation of ERK5 cascade (2); positive regulation of p38MAPK cascade (27)
